Organism: Homo sapiens
Source: Enrichr library Rare Diseases AutoRIF ARCHS4 Predictions
Set type: genes associated with a disease
Resource: https://amp.pharm.mssm.edu/geneshot/

Genes (200):
CSK, GNB2, ARHGAP4, PLEKHO2, NRROS, ISY1-RAB43, HDAC7, SART1, UBTF, TRABD, ANXA11, ANAPC2, MGAT1, EHD1, SF1, NUP210, CLASRP, NDOR1, SMAP2, REXO1, TLN1, STK40, ZNF710, ATXN7L3, PIK3CD,
LRCH4, UNC13D, MSN, SZRD1, TGFB1, HNRNPUL1, BCL3, LAPTM5, MYO1G, PIM3, GAK, WDR81, UBALD2, XPO6, ATXN2L, PIK3R5, LYN, FBRS, APH1A, SUN2, EFHD2, HIRA, ARHGEF2, SUPT6H, USF2,
CLCN7, RIN3, NCKAP1L, CIC, ABCA7, TRAPPC14, CNOT3, TICAM1, NADK, HCK, PTBP1, KHNYN, MAP3K11, PKN1, ARHGEF1, LGALS9, PARVG, PLEKHM2, ARHGAP45, U2AF2, PTPN6, FERMT3, UPF1, ARRB2, PRKCD,
RPS6KA1, ACIN1, ARAP1, CARMIL2, SIPA1, TRAPPC10, DENND4B, ARHGAP30, GMIP, SBNO2, ZNF865, CRTC2, RELB, DNM2, MED25, PRMT2IP, STXBP2, LCP1, RELT, TTC7A, CHST11, RAB5C, STAT5A, IL4R, ADCY7,
GRK2, RAPGEF1, KLF16, KDM2A, ZNF592, TCIRG1, HLA-A, NFKB2, TNIP1, KDM5C, ARHGAP27, RAB35, KMT2B, TNFRSF14, TAP1, STAT6, CYBA, MAPKAPK2, PRRC2A, WAS, PTK2B, PPP1R18, RASSF5, TRIM25, WDTC1,
MOGS, NBEAL2, OGFR, IRF5, RAVER1, TYK2, TATDN2, ADAM8, DIAPH1, MAN2B1, KLF13, VASP, WIPF1, XAB2, DCAF15, PPP6R1, EHBP1L1, IKZF1, AKAP17A, PHRF1, CSNK1G2, GRAMD1A, ARHGEF18, PBX2, TMC6,
TBC1D2B, CMTR1, EML3, PLCB2, MLLT6, AP5B1, SEPTIN9, LILRB2, GRK6, RHOG, MYO9B, POM121, AP5Z1, PARP10, CCDC71, GATAD2A, HNRNPL, UNC93B1, NLRC5, SRRM2, DOT1L, TMEM259, NOP53, HLA-B, SH3BP1,
GNAI2, STAT5B, ELF4, FAM53B, TNFRSF1B, CTDSP1, THEMIS2, FMNL1, CORO1A, DOK3, PPP1R9B, TMEM127, AKNA, GPSM3, SHKBP1, SPI1, IL10RA, ELL, HCLS1, FURIN, PACS1, CYTH1, ATP2A3, DOCK2, SF3A2

Gene list: Acute biphenotypic leukemia
